Zinc fingers U11-48K-like CHHC-type
Homo sapiens, HGNC gene groups

The CHHC U11-48K-type zinc finger contains four invariant Cys and His residues with a consensus sequence of C-x(5,7)-H-x(7,9)-H-x(3,4)-C. It stochiometrically binds zinc ions in a one-to-one ratio. The structure of the CHHC U11-48K-type zinc finger consists of a β hairpin followed by a helix. the zinc ion is coordinated by Cys and His residues from the β hairpin and by His and Cys residues from the helix, respectively. The helical region has an α-helical conformation that is interrupted in the middle by a single pi-helical turn (PMID:19217400). References: PMID:18703587, PMID:19217400.

Identifier: HGNC group 3342
Parent terms: subgroup of Zinc fingers

Members (4):
SNRNP48, GTSF1L, TRMT13, GTSF1
